Organism: Mus musculus
Source: singleCellBase
Tissue: Colon

Markers, PMID 32970988 (3):
Lamp1 Rab7 Lamp2

Cell type: Late-endosoma, Colon
Papers: Macrophages Maintain Epithelium Integrity by Limiting Fungal Product Absorption
